Gene set: GOBP_PURINE_CONTAINING_COMPOUND_SALVAGE
Species: Homo sapiens
Database: MSigDB 2026.2.Hs, GO biological process
Description: purine-containing compound salvage
Exact source: GO:0043101

Members (23):
- ADA (adenosine deaminase)
- PRTFDC1 (phosphoribosyl transferase domain containing 1)
- NADSYN1 (NAD synthetase 1)
- NMNAT2 (nicotinamide nucleotide adenylyltransferase 2)
- QNG1 (Q-nucleotide N-glycosylase 1)
- APRT (adenine phosphoribosyltransferase)
- DCK (deoxycytidine kinase)
- NAPRT (nicotinate phosphoribosyltransferase)
- NMRK2 (nicotinamide riboside kinase 2)
- ADSS1 (adenylosuccinate synthase 1)
- NMNAT1 (nicotinamide nucleotide adenylyltransferase 1)
- NMNAT3 (nicotinamide nucleotide adenylyltransferase 3)
- AMPD2 (adenosine monophosphate deaminase 2)
- SLC22A13 (solute carrier family 22 member 13)
- PGM2 (phosphoglucomutase 2)
- NAMPT (nicotinamide phosphoribosyltransferase)
- ADK (adenosine kinase)
- ADSL (adenylosuccinate lyase)
- PNP (purine nucleoside phosphorylase)
- AMPD3 (adenosine monophosphate deaminase 3)
- DGUOK (deoxyguanosine kinase)
- HPRT1 (hypoxanthine phosphoribosyltransferase 1)
- AMPD1 (adenosine monophosphate deaminase 1)
